Organism: Homo sapiens
Source: Enrichr library Rummagene signatures
Set type: gene sets mined from supplementary tables of open-access papers
Resource: https://rummagene.com/

Labelled down (10):
AFF1 ALPL ARMCX2 ATP8B3 BNC2 C1QTNF1 CDCA3 NR2F6 SERPINH1 ZFP36L2

Gene set: PMC3145766-pone.0022856.s007.xlsx-Down-reg-overrep-bp-BINGO-Unnamed 123
Study: PMC3145766
